# Chek1

Organism: Mus musculus
Source: miEAA, miRTarBase mature

microRNAs (19):
- mmu-miR-124-3p
- mmu-miR-1843a-5p
- mmu-miR-1b-5p
- mmu-miR-297b-3p
- mmu-miR-329-3p
- mmu-miR-362-3p
- mmu-miR-466a-3p
- mmu-miR-466b-3p
- mmu-miR-466c-3p
- mmu-miR-466d-3p
- mmu-miR-466e-3p
- mmu-miR-466f-3p
- mmu-miR-466i-3p
- mmu-miR-466m-3p
- mmu-miR-466n-3p
- mmu-miR-466o-3p
- mmu-miR-466p-3p
- mmu-miR-467g
- mmu-miR-669m-3p
